microRNA set: GO0016876 ligase activity forming aminoacyl trna and related compounds
Species: Mus musculus
Database: miEAA, miRWalk GO mature

microRNAs (1):
mmu-miR-15a-5p
